PMC4626177 F7
Homo sapiens, Enrichr library PFOCR Pathways 2023

Study: PMC4626177
Set type: genes read from a pathway figure of a published paper
Resource: https://pfocr.wikipathways.org/

Genes (9):
- EGF (epidermal growth factor)
- HOXA13 (homeobox A13)
- LEF1 (lymphoid enhancer binding factor 1)
- MAPK10 (mitogen-activated protein kinase 10)
- MSX2 (msh homeobox 2)
- PAX2 (paired box 2)
- RAB3B (RAB3B, member RAS oncogene family)
- SNAI1 (snail family transcriptional repressor 1)
- SNAP25 (synaptosome associated protein 25)
